Organism: Homo sapiens
Source: DSigDB
Evidence: kinase inhibitor profiling, Roche panel

Targets (2):
- KDR (kinase insert domain receptor): Ki 3.98107 nM
- PDGFRB (platelet derived growth factor receptor beta): Ki 7.94328 nM

Compound: Kinome_403
